GO term: (S)-2-hydroxy-acid oxidase activity
Species: Homo sapiens
Database: Gene Ontology annotations
Description: Catalysis of the reaction: (S)-2-hydroxy-acid + O2 = 2-oxo acid + H2O2.
Identifier: GO:0003973
Parent terms: is a oxidoreductase activity, acting on the CH-OH group of donors, oxygen as acceptor
Aspect: molecular function
Evidence codes: IBA biological aspect of ancestor; IDA direct assay; IEA electronic annotation

Genes annotated directly (2):
- HAO2 (hydroxyacid oxidase 2): enables, IDA PMID:10777549; IEA; IBA
- HAO1 (hydroxyacid oxidase 1): enables, IDA PMID:10777549; IDA PMID:18215067; IEA
